DrugBank Drug Targets
Organism: Homo sapiens
Source: Harmonizome
Sets of proteins targeted by drugs by manual literature curation

2-CHLORO-N-[(1R,2R)-1-HYDROXY-2,3-DIHYDRO-1H-INDEN-2-YL]-6H-THIENO[2,3-B]PYRROLE-5-CARBOXAMIDE: PYGM
Hexanoyl-Coenzyme A: ECHS1
Gamma-Carboxy-Glutamic Acid: BGLAP, F10, F2
(3ALPHA,5BETA,12ALPHA)-3,12-DIHYDROXYCHOLAN-24-OIC ACID: EFL1
(2R)-4-[(8R)-8-METHYL-2-(TRIFLUOROMETHYL)-5,6-DIHYDRO[1,2,4]TRIAZOLO[1,5-A]PYRAZIN-7(8H)-YL]-4-OXO-1-(2,4,5-TRIFLUOROPHENYL)BUTAN-2-AMINE: DPP4
N-({(2S)-1-[(3R)-3-amino-4-(3-chlorophenyl)butanoyl]pyrrolidin-2-yl}methyl)-3-(methylsulfonyl)benzamide: DPP4
Diisopropylphosphono Group: CFB, DPP4
8-Bromo-Adenosine-5'-Monophosphate: HINT1, PDE4B
2-(Acetylamino)-2-Deoxy-6-O-Methyl-Alpha-D-Allopyranose: CHIT1
4,6-Dideoxy-4-Amino-Alpha-D-Glucose: AMY1A, AMY2A
6((S)-3-Benzylpiperazin-1-Yl)-3-(Naphthalen-2-Yl)-4-(Pyridin-4-Yl)Pyrazine: MAPK14
  A pyrazine that has formula C30H27N5. (Chemical Entities of Biological Interest Ontology, CHEBI_40286)
4-bromo-6-(6-hydroxy-1,2-benzisoxazol-3-yl)benzene-1,3-diol: HSP90AA1
3-Amino-8,9,10-Trihydroxy-7-Hydroxymethyl-6-Oxa-1,3-Diaza-Spiro[4.5]Decane-2,4-Dione: PYGM
1-[(2S)-2-[(4-CHLOROBENZYL)OXY]-2-(2,4-DICHLOROPHENYL)ETHYL]-1H-IMIDAZOLE: CYP51A1
  A 1-{2-(4-chlorobenzyloxy)-2-(2,4-dichlorophenyl)ethyl}imidazole that is the (S)-enantiomer of econazole. (Chemical Entities of Biological Interest Ontology, CHEBI_82872)
(5-CHLORO-2-{[(3-NITROBENZYL)AMINO]CARBONYL}PHENOXY)ACETIC ACID: AKR1B1
4-{5-[(Z)-(2-IMINO-4-OXO-1,3-THIAZOLIDIN-5-YLIDENE)METHYL]FURAN-2-YL}BENZENESULFONAMIDE: CCNA2
  A thiazolidinone that has formula C14H11N3O4S2. (Chemical Entities of Biological Interest Ontology, CHEBI_41358)
Bis-Napthyl Beta-Ketophosphonic Acid: CTSG
(4R)-4-(3-HYDROXYPHENYL)-N,N,7,8-TETRAMETHYL-3,4-DIHYDROISOQUINOLINE-2(1H)-CARBOXAMIDE: KIF11
3-{[(9-CYANO-9,10-DIHYDRO-10-METHYLACRIDIN-9-YL)CARBONYL]AMINO}PROPANOIC ACID: IGHG1, IGKC
[(2r,3s,4s,5r)-3,4,5-Trihydroxytetrahydrofuran-2-Yl]Methyl Dihydrogen Phosphate: NUDT9
3-[(4-fluorophenyl)sulfanyl]-N-(4-methyl-1,3-thiazol-2-yl)-6-[(4-methyl-4H-1,2,4-triazol-3-yl)sulfanyl]pyridine-2-carboxamide: GCK
Hydroxy-Phenyl-Acetic Acid 8-Methyl-8-Aza-Bicyclo[3.2.1]Oct-3-Yl Ester: CES1
(3S)-4-{[4-(BUT-2-YNYLOXY)PHENYL]SULFONYL}-N-HYDROXY-2,2-DIMETHYLTHIOMORPHOLINE-3-CARBOXAMIDE: ADAM17
2-Deoxy-2fluoro-Glucose: LCT
N-[Amino(Imino)Methyl]Glycine: GAMT
Alpha-D-Glucose-6-Phosphate: AKR1B1, GPI, HK1, PYGM
  A D-glucopyranose 6-phosphate where alpha-D-glucose is the sugar component. (Chemical Entities of Biological Interest Ontology, CHEBI_17665)
Phosphoric Acid Mono-[3-Fluoro-5-(5-Methyl-2,4-Dioxo-3,4-Dihydro-2h-Pyrimidin-1-Yl)-Tetrahyro-Furan-2-Ylmethyl] Ester: DTYMK
(8alpha,10alpha,13alpha,17beta)-17-[(4-hydroxyphenyl)carbonyl]androsta-3,5-diene-3-carboxylic acid: NCOA1, NR1H4
6-{[(CYCLOHEXYLAMINO)CARBONYL]AMINO}HEXANOIC ACID: EPHX2
3'-Phosphate-Adenosine-5'-Phosphate Sulfate: SULT1E1
